Gene list: Mitral atresia
Species: Homo sapiens
Database: Enrichr library Rare Diseases AutoRIF Gene Lists
Set type: genes associated with a disease
Resource: https://amp.pharm.mssm.edu/geneshot/

Genes (106):
ACE, ACR, AGA, APC, APCS, ARC, ASL, ATR, BAD, BAX, BCR, BOLL, C2, C3, C6, CA2, CAD, CAST, CD4, CD68, CHIA, COL1A2, CRP, DBP, DCHS1,
DCT, DMD, DSE, ECD, EED, EGF, EGFR, ERG, ESD, FAP, FBN1, FBN2, FLNA, FMR1, FOXC1, GAL, GLS, GNPTAB, GUSB, HBA1, HEY2, HGF, HLA-B, HP, HRAS,
IDE, INHA, KL, KY, MAL, MARCO, MECP2, MME, MOS, MPI, MSN, MVD, MVP, MYBPC3, NF1, NKX2-5, NMS, NODAL, NOTCH1, NOTO, PAH, PAM, PIP, PITX2, PKD1,
PKD2, POLE, PRKN, PTH, PTPN11, PTS, PVR, RAN, REN, RHD, RHO, SCD, SHF, SMAD3, SMAD4, SMS, SRI, SSB, STAR, STS, TBX5, TF, TG, TGFBR1, TGFBR2,
TNF, TRPS1, TTPA, TYR, VIP, VWF
